Organism: Schizosaccharomyces pombe
Source: PomBase single-locus phenotype annotations

Genes whose perturbation gives this phenotype (8):
- rec8 (meiotic cohesin complex kleisin subunit Rec8): rec8-S412A (amino_acid_mutation, Not assayed or wild type, Other) PMID:25579976
- mus81 (Holliday junction resolvase subunit Mus81): mus81-TATA (amino_acid_mutation, Not assayed or wild type, Other) PMID:21084840; mus81-9myc (fusion_or_chimera, Not assayed or wild type, Other) PMID:21084840
- mek1 (meiosis-specific serine/threonine protein kinase): mek1-T322A (amino_acid_mutation, Not assayed or wild type, Other) PMID:21084840; mek1-T15A (amino_acid_mutation, Not assayed or wild type, Other) PMID:21084840; mek1-T318A (amino_acid_mutation, Not assayed or wild type, Other) PMID:21084840
- hhp1 (serine/threonine protein kinase (CK1 family) Hhp1): hhp1delta (deletion, Other) PMID:25579976
- fml1 (ATP-dependent 3' to 5' DNA helicase): fml1delta (deletion, reporter gene assay) PMID:25414342
- rec10: rec10-109 (amino_acid_mutation, Not assayed or wild type, reporter gene assay) PMID:28469148
- cig1 (G1/S-specific B-type cyclin Cig1): cig1delta (deletion, reporter gene assay) PMID:30640914
- hhp2 (serine/threonine protein kinase (CK1 family) Hhp2): hhp2delta (deletion, Other) PMID:25579976

Phenotype: normal intergenic meiotic recombination
A cellular process phenotype in which the occurrence of intergenic meiotic recombination is normal (i.e. indistinguishable from wild type). Intergenic meiotic recombination reflects crossovers between homologous chromosomes.
Identifier: FYPO:0005578
Synonyms: normal meiotic intergenic recombination
Parent terms: is a normal meiotic cell cycle process
